Gene class: Blood expression cluster 4: Neutrophils - Degranulation
Species: Homo sapiens
Database: Human Protein Atlas

Genes (86):
VEPH1 FCGR3B HSPA1A SCGB1C1 CALD1 CXCL6 LRG1 ADM PI3 NUP98 SP3 FAM209A RAB36 ARL3 PGAP6 GP9 PLAAT1 CXCL1 VNN2 ARG1 SPOCD1 DOCK11 MGAM PDZK1IP1 AQP9
ST6GALNAC2 NECAB2 ACSL1 CMTM2 ANXA3 KAZN PF4V1 FAM174A BCAS3 LY6G6F ELAPOR1 CNTNAP3 RSPH14 KCNJ15 TGM3 PHLPP1 TMEM120A LINC02218 CXCL8 SLPI CBS C4BPA LRRC4 MANSC1 DHRS13
CYP4F3 CFAP161 ENSG00000289768 PTGS2 CEACAM3 BTNL3 TMEM272 ORM2 SYNJ2 ALPL RASSF3 PROK2 ABLIM3 G0S2 LOC128462377 IL1R2 MMP9 CHI3L1 AZU1 PF4 TNFAIP6 CLDN5 DRC1 ARRDC3 PVALB
TG ZNF200 ORM1 ASB7 SPP1 OTX1 GP1BA ZDHHC18 NRBF2 SOD2 KRT26
